# Conventional T(Tconv) cell, Breast, Breast Cancer

Organism: Homo sapiens
Source: CellMarker 2.0
Tissue: Breast
Condition: Breast Cancer

Marker genes (6):
- CD4 (CD4 molecule): experiment (PMID 33602930)
- CD45RA: experiment (PMID 33602930)
- DUSP1 (dual specificity phosphatase 1): experiment (PMID 33602930)
- IL17A (interleukin 17A): reported as IL17; experiment (PMID 32019779)
- IL2RA (interleukin 2 receptor subunit alpha): reported as CD25; experiment (PMID 33602930)
- IL7R (interleukin 7 receptor): reported as CD127; experiment (PMID 33602930)

Papers: γδ T-cell Receptors Derived from Breast Cancer-Infiltrating T Lymphocytes Mediate Antitumor Reactivity. Cancer immunology research 2020 (PMID 32019779) | Common clonal origin of conventional T cells and induced regulatory T cells in breast cancer patients. Nature communications 2021 (PMID 33602930)
